# glycine biosynthetic process (GO:0006545)

Organism: Drosophila melanogaster
Source: FlyEnrichr library GO Biological Process GeneRIF
Set type: genes linked to the term through PubMed papers that mention both

Genes (11):
nemy, Sam-S, caz, Hsp27, Shmt, Rdl, Art1, Gr33a, Gr22e, Gnmt, Gclc
